# autosomal recessive intellectual developmental disorder 7

Organism: Homo sapiens
Source: Alliance of Genome Resources disease annotations
Evidence codes: IAGP association of genotype and phenotype

An autosomal recessive intellectual developmental disorder that has material basis in homozygous mutation in the TUSC3 gene on chromosome 8p22.

Associated genes (1):
- TUSC3 (tumor suppressor candidate 3): implicated, IAGP

Identifier: DOID:0081183
Synonyms: intellectual developmental disorder 22; INTELLECTUAL DISABILITY, AUTOSOMAL RECESSIVE 7; mental retardation, autosomal recessive 22; mental retardation, autosomal recessive 7; MRT22; MRT7
Parent terms: is a autosomal recessive intellectual developmental disorder
